Gene set: PMC3193279__F1
Species: Homo sapiens
Database: Harmonizome dataset PFOCR Pathway Figure Associations 2024
Description: VEGF Signaling Pathway within endothelial cells (Pathway Figure Optical Character Recognition, )
Study: PMC3193279
Link: https://pfocr.wikipathways.org/figures/PMC3193279__F1.html
Set type: pathway
Association: protein-pathway associations extracted from figures in published literature
Measurement: association by literature curation

Genes (15):
CRK CSK FGF2 FLT1 FRS2 GRB2 ITGAV KDR NOS3 PIGF PTPN1 RAF1 SOS1 TIMP3 VEGFB
